some die during embryonic stage (part 3 of 4)
Drosophila melanogaster, FlyBase phenotype annotations (phenotypic class, or the anatomical structure affected)

A phenotype of a population that is the death of a significant proportion of animals in that population during the embryonic stage.

Identifier: FBcv:0002041
Parent terms: is a increased mortality during development
Child terms with annotated genes: majority die during embryonic stage (1180)
Aspect: phenotypic class

Genes whose perturbation gives this phenotype, continued:
- Lsd-2: Lsd2<1> (non-rescuable maternal effect) PMID:14550535
- luc: luc<RN> (recessive, maternal effect, recessive) PMID:2492966; luc<QA> (recessive, maternal effect, recessive) PMID:2492966; luc<QG> (recessive, maternal effect, recessive) PMID:2492966
- M285 (M285): M285<M285> (recessive) PMID:9725840
- M6: M6<MB02608> PMID:22762289
- Mad: Mad<2L-163-23> (recessive, rescuable maternal effect); Mad<2L-23-1> (recessive, rescuable maternal effect); Mad<2L-136-1> (recessive, rescuable maternal effect); 3 more
- mael: mael<r15> (recessive) PMID:9409682
- mago: mago<3> (maternal effect) PMID:1765008; mago<2> (recessive, maternal effect, recessive, heat sensitive) PMID:1765008; mago<1> (recessive, maternal effect, recessive, heat sensitive) PMID:1765008
- mam: mam<J1-202> PMID:16713197; mam<8> (recessive) PMID:28305500; mam<2> (recessive) PMID:28305500; 14 more
- mama: mama<lto5> (maternal effect); mama<1> (maternal effect)
- mars: mars<1> PMID:18625841
- mas: mas<154> (recessive) PMID:7851790; mas<xs76> (recessive) PMID:7851790; mas<x124> (recessive) PMID:7851790
- mat(2)cell-B: mat(2)cell-B<1> (recessive, maternal effect, recessive) PMID:2492966
- mat(2)cell-C: mat(2)cell-C<1> (recessive, maternal effect, recessive) PMID:2492966
- mat(2)cell-D: mat(2)cell-D<1> (recessive, maternal effect, recessive) PMID:2492966
- mat(2)cell-E: mat(2)cell-E<1> (recessive, maternal effect, recessive) PMID:2492966
- mat(2)cell-F: mat(2)cell-F<1> (recessive, maternal effect, recessive) PMID:2492966
- mat(2)cell-G: mat(2)cell-G<1> (recessive, maternal effect, recessive) PMID:2492966
- mat(2)cell-I: mat(2)cell-I<1> (rescuable maternal effect) PMID:2492966
- mat(2)cell-J: mat(2)cell-J<1> (recessive, maternal effect, recessive) PMID:2492966
- mat(2)cell-K: mat(2)cell-K<1> (partially, recessive) PMID:2492966
- mat(2)cell-L: mat(2)cell-L<1> (rescuable maternal effect) PMID:2492966
- mat(2)ea-A: mat(2)ea-A<1> (recessive) PMID:2492966
- mat(2)ea-B: mat(2)ea-B<1> (recessive) PMID:2492966
- mat(2)ea-D: mat(2)ea-D<1> (recessive) PMID:2492966
- mat(2)ea-F: mat(2)ea-F<1> (recessive) PMID:2492966
- mat(2)ea-H: mat(2)ea-H<1> (recessive) PMID:2492966
- mat(2)N: mat(2)N<3> (recessive, maternal effect, recessive) PMID:2492966; mat(2)N<1> (recessive, maternal effect, recessive) PMID:2492966; mat(2)N<2> (recessive, maternal effect, recessive) PMID:2492966
- mat(2)syn-B: mat(2)syn-B<1> (recessive, maternal effect, recessive) PMID:2492966
- mat(2)syn-D: mat(2)syn-D<1> (recessive, maternal effect, recessive) PMID:2492966
- mat(2)syn-E: mat(2)syn-E<1> (recessive, maternal effect, recessive) PMID:2492966
- mat(2)syn-G: mat(2)syn-G<1> (recessive, maternal effect, recessive) PMID:2492966
- mat(2)syn-H: mat(2)syn-H<1> (recessive, maternal effect, recessive) PMID:2492966
- mat(2)syn-I: mat(2)syn-I<1> (recessive, maternal effect, recessive) PMID:2492966
- mat(3)1: mat(3)1<1> (recessive, maternal effect, recessive) PMID:3123317; mat(3)1<1> (recessive) PMID:805069
- mat(3)3: mat(3)3<1> (recessive, heat sensitive) PMID:805069
- mbc: mbc<C1> (recessive) PMID:7635046; mbc<C3> (recessive) PMID:7635046; mbc<C2> (recessive) PMID:7635046; 1 more
- mbf1: mbf1<2> (maternal effect) PMID:12506002
- mbl: mbl<E27> (recessive) PMID:16394256; mbl<E27> (recessive) PMID:9520330; mbl<E16> (recessive) PMID:9520330; 3 more
- Mbs: Mbs<03802> PMID:20542024
- mcd1: mcd1<P390> (maternal effect) PMID:1634997; mcd1<P57> (maternal effect) PMID:1634997
- mcd2: mcd2<P561> (maternal effect) PMID:1634997; mcd2<P657> (maternal effect) PMID:1634997
- MCPH1 (Microcephalin): MCPH1<Z4050> (recessive, maternal effect, recessive) PMID:17895362; MCPH1<Z0978> (recessive, maternal effect, recessive) PMID:17895362; MCPH1<Z1861> (recessive, maternal effect, recessive) PMID:17895362; 1 more
- Mcr: Mcr<1> (recessive) PMID:14668390
- Med: Med<15> (recessive, maternal effect, recessive) PMID:9502722; Med<15> (maternal effect); Med<3R-56-35> (recessive, rescuable maternal effect); 3 more
- MED31: MED31<1> (recessive) PMID:18083158
- Mef2: Mef2<113> (recessive) PMID:7556894; Mef2<424> (recessive) PMID:7556894; Mef2<P544> (recessive) PMID:7839146; 2 more
- mEFG1: mEFG1<II032> (recessive) PMID:21364917
- mei(2)yh217 (mei(2)yh217): mei(2)yh217<1> (maternal effect) PMID:15126399
- mei(2)yh92: mei(2)yh92<1> (maternal effect) PMID:15126399
- mei(2)yoh7134: mei(2)yoh7134<1> (maternal effect) PMID:15126399
- mei(3)M20: mei(3)M20<1> (maternal effect) PMID:15126399
- mei-41: mei-41<D5> (recessive) PMID:10209095; mei-41<11-1325> (recessive, maternal effect, recessive) PMID:405273; mei-41<12-1483> (recessive, maternal effect, recessive) PMID:405273; 6 more
- melt: melt<S144114> (recessive) PMID:9409832
- Mgtor (Megator): Mgtor<k03905> PMID:15356261
- mh: mh<1> (recessive, maternal effect, recessive) PMID:11237467
- Mhc: Mhc<K1728del> PMID:29946036; Mhc<rv1> PMID:15051736; Mhc<rv2> PMID:15051736; 3 more
- mid: mid<unspecified> (recessive)
- mir-1: mir-1<KO> (recessive) PMID:25535920
- mir-1003: mir-1003<KO> (recessive) PMID:25535920
- mir-1010: mir-1010<KO> (recessive, maternal effect, recessive) PMID:25535920
- mir-14: mir-14<Δ1> (recessive) PMID:25535920
- mir-184 (mir-184 stem loop): mir-184<Δ> (recessive, maternal effect, recessive) PMID:19619497
- mir-193: mir-193<KO> (recessive) PMID:25535920
- mir-219 (mir-219 stem loop): mir-219<KO> (recessive, maternal effect, recessive) PMID:25535920
- mir-276b: mir-276b<KO> (recessive, maternal effect, recessive) PMID:25535920
- mir-279: mir-279<ex117> (recessive) PMID:25535920
- mir-316: mir-316<KO> (recessive, maternal effect, recessive) PMID:25535920
- mir-927 (mir-927 stem loop): mir-927<KO> (recessive, maternal effect, recessive) PMID:25535920
- mir-929: mir-929<KO> (recessive, maternal effect, recessive) PMID:25535920
- mir-987: mir-987<KO> (recessive) PMID:25535920
- mir-989: mir-989<KO> (recessive) PMID:25535920
- mir-990: mir-990<KO> (recessive) PMID:25535920
- mirr: mirr<e48> (recessive) PMID:11180850; mirr<e48> (recessive) PMID:9136934; mirr<P1> (recessive) PMID:11180850; 3 more
- Mis12 (Mis12): Mis12<f03756> (recessive) PMID:20980244
- misp: misp<1> (recessive, maternal effect, recessive) PMID:2492966
- mk: mk<M1> (rescuable maternal effect, heat sensitive) PMID:405273
- Mlc2: Mlc2<E38> (recessive) PMID:7715706; Mlc2<E38> (recessive) PMID:7715694; Mlc2<E38> (recessive) PMID:10692328
- mle: nap<X-165-25> (maternal effect, recessive) PMID:15166158; nap<X-165-25> (non-rescuable maternal effect, recessive)
- Mlf (Myelodysplasia/myeloid leukemia factor): Mlf<ΔC1> (rescuable maternal effect) PMID:17121541; Mlf<Δ5-3> (rescuable maternal effect) PMID:17121541
- mmy: mmy<unspecified> (recessive)
- Mnn1: Mnn1<e30> (heat sensitive) PMID:16260610
- Mo25: Mo25<00274> (rescuable maternal effect) PMID:8978055
- mod: mod<L4> PMID:1425581; mod<L6> PMID:7813788; mod<L8> PMID:7813788
- mod(mdg4): mod(mdg4)<07> (recessive) PMID:15520256; mod(mdg4)<TSA-> (dominant) PMID:25838544; mod(mdg4)<unspecified> (recessive) PMID:11024164; 2 more
- Moe: Moe<NES> (maternal effect) PMID:33606336
- mor: mor<35S1> (recessive) PMID:15454540
- Mps1: Mps1<C3> PMID:18820465; Mps1<B4> PMID:18820465
- msn: msn<03349> (maternal effect) PMID:8978055
- Msp300: Msp300<sz75> (recessive) PMID:9025063
- mtg: mtg<P2> (recessive) PMID:17901219; mtg<1> PMID:17901219; mtg<1> PMID:19235718
- mth: mth<Δ> (recessive) PMID:19672878
- Mtr4: Mtr4<3> (recessive) PMID:2123463
- mts (microtubule star): mts<XE-2258> (recessive) PMID:8595878; mts<k06009> (recessive) PMID:8595878; mts<05559> (recessive) PMID:8595878; 5 more
- mud: mud<4> (recessive) PMID:16510791
- Mvl: Mvl<m13> (recessive) PMID:7621816
- mxc: mxc<M1> (recessive) PMID:28306023; mxc<M1> (recessive, rescuable maternal effect) PMID:9691040
- Myd88: Myd88<kra-56> (maternal effect, recessive) PMID:15166158; Myd88<kra-56> (non-rescuable maternal effect, recessive); Myd88<RNAi.bcd> (maternal effect) PMID:17395794; 1 more
- mys (myospheroid): mys<b23> PMID:15194810; mys<XN101> (recessive) PMID:1427041; mys<11> (recessive) PMID:8076515; 9 more
- N (Notch): N<60g11> (recessive) PMID:2555253; N<60g11> (recessive) PMID:9286678; N<l1N-ts2> (heat sensitive) PMID:15220476; 74 more
- nab: nab<A23> (recessive) PMID:12508226
- nAChRbeta1: nAChRβ1<R81T> (semidominant) PMID:32510730
- nanos: nanos<αTub84B.UTR.Tag:HA> (dominant, maternal effect, maternal effect) PMID:10581288; nanos<b.n.96-1.Tag:HA> (maternal effect) PMID:8895661; nanos<SRE1.SRE2> (maternal effect) PMID:8895661; 15 more
- NAT1: NAT1<ex1> PMID:17716306
- ncd (non-claret disjunctional): ncd<1> PMID:18957509; ncd<1> (recessive) PMID:9701548; ncd<1> (recessive) PMID:8923204; 1 more
- ncm: ncm<2a1> (recessive) PMID:15998720; ncm<2a2> (recessive) PMID:15998720
- ND-B14.7: ND-B14.7<03050> (rescuable maternal effect) PMID:8978055
- ndl: ndl<1> (recessive) PMID:7671306
- neb: neb<k00802> (recessive) PMID:8978614
- Nedd4: Nedd4<unspecified> (recessive, maternal effect, recessive) PMID:15620649; Nedd4<T119FS> (recessive) PMID:22110599
- nej (nejire): nej<3> (recessive) PMID:9326945; nej<3> (recessive) PMID:11997517; nej<3> (recessive) PMID:12834870; 1 more
- Nelf-A: Nelf-A<KG09483> (germline clone, maternal effect, maternal effect) PMID:20634899
- Nelf-E: Nelf-E<c00768> (germline clone, maternal effect, maternal effect) PMID:20634899
- Neto: Neto<203> PMID:25905467; Neto<204> PMID:25905467; Neto<36> PMID:22499592; 1 more
- neur: neur<11> (recessive) PMID:28305500; neur<unspecified> (recessive); neur<1> (recessive) PMID:28305500; 7 more
- Ni-K: Ni-K<D115> (recessive) PMID:28306003
- Nipped-A: Nipped-A<C25> (recessive) PMID:10353901; Nipped-A<2> (recessive) PMID:10353901
- nkd (naked cuticle): nkd<5> (recessive) PMID:10693810; nkd<Δhis> PMID:33025907; nkd<42J1> (recessive) PMID:10693810; 6 more
- nmo (nemo): nmo<adk1> (germline clone, maternal effect, maternal effect) PMID:12385750
- Nmt: Nmt<j1C7> (recessive) PMID:11139338
- noi: noi<A> (recessive) PMID:9528755; noi<D> (recessive) PMID:9528755; noi<C> (recessive) PMID:9528755
- nompC: nompC<sz20> (recessive) PMID:9258679
- Nop60B: Nop60B<5> (recessive) PMID:9829824; Nop60B<4> (recessive) PMID:9829824; Nop60B<3> (recessive) PMID:9829824
- nopo (no poles): nopo<Exc142> (recessive) PMID:19141674; nopo<Z1447> (recessive) PMID:19141674; nopo<5-SZ-3004> (recessive, heat sensitive) PMID:19141674
- Np: Np<7> PMID:10732682; Np<5> PMID:10732682; Np<6> PMID:10732682; 7 more
- nrd: nrd<77.3> (recessive) PMID:8001779
- Nrg: Nrg<l10> (recessive, heat sensitive) PMID:10844021; Nrg<l10> (recessive, heat sensitive) PMID:9058324; Nrg<G0413>; 5 more
- Nrt: Nrt<M2> (recessive) PMID:1295746
- nsl1: nsl1<S009413> PMID:20551180
- nSyb: nSyb<ΔF3300> (recessive) PMID:9482790; nSyb<ΔF82C> (recessive) PMID:9482790; nSyb<ΔF33-8> (recessive) PMID:9482790; 2 more
- Ntf-2: Ntf-2<G0428>
- nuf: nuf<1> (maternal effect) PMID:9477328
- numb: numb<2> (recessive) PMID:9409662; numb<1> (recessive) PMID:9409662; numb<3> (recessive) PMID:9409662
- oaf: oaf<T12> PMID:8001779; oaf<T28> PMID:8001779; oaf<T3> PMID:8001779
- oc (ocelliless): oc<otd-XC86> (recessive) PMID:2499512; oc<otd-YH13> (recessive); oc<otd-YH13> (recessive) PMID:8582270; 4 more
- odd: odd<3>; odd<4>; odd<4> PMID:2120051; 3 more
- ogre: ogre<5>
- Oli (Olig family): Oli<Δ9> PMID:22796650
- opa (odd paired): opa<unspecified> (recessive); opa<2> (recessive) PMID:8288124; opa<Q> (recessive) PMID:17329368; 4 more
- opm: opm<9.3> (rescuable maternal effect) PMID:22094269
- orb: orb<mel> (maternal effect) PMID:7523244; orb<mel> (maternal effect) PMID:18434412; orb<mel> (maternal effect) PMID:7925025; 6 more
- Orc1: Orc1<hs.PA> PMID:10228158
- Orct2: Orct2<R106> PMID:16774996; Orct2<R165> PMID:16774996; Orct2<R107> PMID:16774996; 1 more
- ord: ord<ys91> (maternal effect) PMID:15126399
- oro: oro<1> (recessive)
- osa: osa<308> (recessive) PMID:9271118; osa<308> (recessive) PMID:11063695; osa<616> (recessive) PMID:11063695; 6 more
- osk: osk<3R-8-14B> (non-rescuable maternal effect, recessive); osk<3R-43-19> (non-rescuable maternal effect, recessive); osk<3R-27-37> (non-rescuable maternal effect, recessive); 1 more
- ovo: ovo<svb-3> PMID:3428601; ovo<D3> (maternal effect) PMID:10648246; ovo<M2> (recessive, maternal effect, recessive) PMID:405273; 2 more
- p53: p53<A2.3> (maternal effect) PMID:35023826; p53<5A-1-4> (maternal effect) PMID:35023826
- pal: pal<1> (paternal effect) PMID:37943933; pal<RT4> (paternal effect) PMID:37943933
- pan: pan<2> (rescuable maternal effect) PMID:12730381; pan<13a> (recessive) PMID:2384212; pan<IA5> (recessive); 1 more
- par-6: par-6<Δ226> (recessive) PMID:11146625; par-6<Δ219> (recessive) PMID:11146625; par-6<Δ426> (recessive) PMID:11146625
- parvin: parvin<694> PMID:22454516; parvin<251> PMID:22454516
- Pas: Pas<SC1> (recessive) PMID:8846898
- pav: pav<M547> (recessive) PMID:9585508; pav<Scim> (recessive) PMID:11290718; pav<B200> (recessive) PMID:9585508; 4 more
- pbl (pebble): pbl<09645> (recessive); pbl<3> PMID:1576956; pbl<5> PMID:1576956; 4 more
- Pc: Pc<22> (recessive) PMID:1976555; Pc<2> (recessive) PMID:1976555; Pc<21> (recessive) PMID:1976555; 4 more
- Pcif1: Pcif1<S111A.S115A> (maternal effect) PMID:39541353
- pck (pickel): pck<G0044>; pck<EA97> PMID:8510653; pck<G0012>; 1 more
- Pcl: Pcl<1> (recessive) PMID:6813190; Pcl<1> (recessive) PMID:9334282; Pcl<372> (recessive); 2 more
- pcx: pcx<7> (recessive, maternal effect, recessive) PMID:405273; pcx<10> (recessive, maternal effect, recessive) PMID:405273; pcx<9> (recessive, maternal effect, recessive) PMID:405273; 5 more
- Pdk1: Pdk1<EP3091> (recessive) PMID:11344272
- peb (pebbled): peb<hnt-E8> (recessive) PMID:28306040; peb<308> (recessive) PMID:15454543; peb<hnt-1> (recessive) PMID:8946251; 9 more
- Pen: Pen<D14> (maternal effect) PMID:22384376
- Pgant35A (Polypeptide N-acetylgalactosaminyltransferase 35A): Pgant35A<1> (maternal effect) PMID:17098739
- ph-d: ph-d<502> PMID:2890438; ph-d<505> PMID:2890438; ph-d<500> PMID:2890438; 3 more
- Phm (Peptidylglycine-alpha-hydroxylating monooxygenase): Phm<k07623> (recessive) PMID:10993678
- pho: pho<cv> (recessive, maternal effect, recessive) PMID:8313991
- phtm: phtm<EH603b> (recessive) PMID:8608920; phtm<EH603b> (recessive) PMID:1551578; phtm<EH603b> (recessive) PMID:28306040; 14 more
- phyl: phyl<39S2> (recessive) PMID:15454540; phyl<38S4> (recessive) PMID:15454540; phyl<28S2> (recessive) PMID:15454540
- pie: pie<QM47> (recessive) PMID:2492966
- pim: pim<IL> (recessive)
- pio: pio<unspecified> (recessive) PMID:9136017; pio<2R-16> (recessive) PMID:9136017
- Pis: Pis<1> PMID:17151285
- pix: pix<3c2> (recessive) PMID:16291791; pix<L17> (recessive) PMID:16291791
- Pka-C1: Pka-C1<H2> (recessive) PMID:11572781
- ple: ple<2> (recessive) PMID:8100577; ple<2> PMID:12640623; ple<1> PMID:3126282; 3 more
- pll: pll<3R-73-11> (non-rescuable maternal effect, recessive); pll<3R-49-8> (non-rescuable maternal effect, recessive)
- Plp: Plp<s2172> (maternal effect) PMID:8978055
- plph: plph<23D> (recessive) PMID:1551578; plph<37D> (recessive) PMID:1551578; plph<18N> (recessive) PMID:1551578; 3 more
- plu: plu<1> (maternal effect) PMID:8313891; plu<3> (maternal effect) PMID:8313891; plu<6> (maternal effect) PMID:8313891; 1 more
- Plzf: Plzf<Δ11> PMID:22544070
- pnr: pnr<VX6> PMID:22021382; pnr<VX6> (recessive) PMID:7916679; pnr<D4R+1> (recessive) PMID:8807299; 22 more
- pnt: pnt<Δ88> (recessive) PMID:9012496; pnt<1> (recessive) PMID:8223245; pnt<unspecified> (recessive); 5 more
- pnut: pnut<rN498> (non-rescuable maternal effect, recessive) PMID:10982405
- Poc1: Poc1<W45R> (paternal effect) PMID:28094036
- PolA1: PolA1<Emus304> (recessive) PMID:17483406
- Polr2A: Polr2A<G0040>; Polr2A<1> PMID:6819424; Polr2A<108> (recessive) PMID:2499512; 2 more
- Polr2B: Polr2B<3R-112-6> (maternal effect, recessive); Polr2B<3R-112-6> (maternal effect, recessive) PMID:15166158; Polr2B<wimp> (recessive) PMID:2001838; 2 more
- polybromo: polybromo<Δ86> (maternal effect) PMID:18573871
- pot: pot<P14> (recessive) PMID:9755209; pot<P3> (recessive) PMID:9755209
- Poxm: Poxm<R361> (recessive) PMID:17942482
- Pp4-19C (Protein phosphatase 19C): Pp4-19C<cmm> (recessive, maternal effect, recessive) PMID:9570751
- ppan (peter pan): ppan<j6B6> PMID:10359593
- ppk30: ppk30<MI10852> PMID:30675754
- ppo: ppo<5> (recessive) PMID:11901120
- PpV: PpV<X9> PMID:31484673
- pratf: pratf<PD> (recessive, maternal effect, recessive) PMID:2492966
- prd: prd<4> (recessive) PMID:8670876; prd<4> (recessive) PMID:7873402; prd<unspecified> (recessive)
- pre: pre<2> (recessive, maternal effect, recessive) PMID:2492966; pre<1> (recessive, maternal effect, recessive) PMID:2492966
- pros: pros<m2> PMID:1673362; pros<m1> PMID:1673362; pros<m3> PMID:1673362; 11 more
- Prp16: Prp16<G0176>
- Prx5: Prx5<EY02106> (parental effect) PMID:19128239
- Psc: Psc<1> (recessive) PMID:7635282; Psc<Arp.1> (recessive) PMID:7687213; Psc<1> (recessive) PMID:7687213; 5 more
- psq: psq<X1-36> (recessive, maternal effect, recessive) PMID:8306882; psq<X1-30> (recessive, maternal effect, recessive) PMID:8306882; psq<rum> (non-rescuable maternal effect, recessive); 4 more
- pt: pt<4> (rescuable maternal effect) PMID:405273
- ptc: ptc<8> (recessive) PMID:8287799; ptc<9> PMID:8306973; ptc<9> PMID:2081453; 39 more
- Ptpmeg2: Ptpmeg2<G0232>
- PTPMT1: Ptpmt1<mut3> PMID:32629421; Ptpmt1<mut2> PMID:32629421
- Pu: Pu<rV14> PMID:2500290; Pu<rV14> PMID:3115849; Pu<rWM7> PMID:2500290; 73 more
- puc: puc<S135108> (recessive) PMID:9409832; puc<2> (recessive) PMID:8049480; puc<A251.1F3> (dominant) PMID:16079158; 3 more
- pum: pum<3R-38-27> (non-rescuable maternal effect, recessive); pum<3R-14-6B> (non-rescuable maternal effect, recessive); pum<3R-13-9> (non-rescuable maternal effect, recessive); 1 more
- puri: puri<V15> (recessive) PMID:9755209; puri<V4> (recessive) PMID:9755209
- put: put<10460> (recessive, heat sensitive) PMID:9504926; put<88> (recessive, heat sensitive) PMID:9504926; put<51> (recessive, heat sensitive) PMID:9504926; 7 more
- Pvr: Pvr<729> PMID:12810602; Pvr<9742> PMID:12810602; Pvr<7837> PMID:12810602; 9 more
- pwn: pwn<14S7>
- Pxn: Pxn<11> (recessive) PMID:38000777
- pyd: pyd<ex147> PMID:21508316; pyd<ex180> PMID:21508316
- pygo: pygo<F15> (recessive, maternal effect, recessive) PMID:12163411; pygo<F107> (recessive, maternal effect, recessive) PMID:12163411; pygo<F66> (recessive, maternal effect, recessive) PMID:12163411
- pyr: pyr<18> PMID:22609944; pyr<S0439> PMID:22609944
- pzg: pzg<1.3> (recessive) PMID:15292401
- qless: qless<264> PMID:20889762; qless<109> PMID:20889762
- qrt: qrt<26> PMID:3143612
- qs: qs<6>; qs<9>; qs<8>; 8 more
- r: r<M12> (recessive, maternal effect, recessive) PMID:405273; r<M9> (recessive, maternal effect, recessive) PMID:405273; r<sP2> (recessive, maternal effect, recessive) PMID:1281517; 26 more
- Rab11: Rab11<93Bi> PMID:27053665; Rab11<j2D1> (recessive) PMID:16172984; Rab11<j2D1> (germline clone) PMID:11807042
- Rab5: Rab5<2> PMID:12743108
- Raf: Raf<F22.hs> (maternal effect, heat sensitive) PMID:7926754; Raf<400B8> (rescuable maternal effect) PMID:8375330; Raf<11> (rescuable maternal effect) PMID:7720074; 6 more
- rags (rags): rags<1> (recessive, maternal effect, recessive) PMID:2492966
- RanGAP (Ran GTPase activating protein): RanGAP<EY21763> (maternal effect) PMID:22384376; RanGAP<EP1173> (maternal effect) PMID:22384376
- Rap1: Rap1<CD3> (non-rescuable maternal effect) PMID:9927420
- Ras64B: Ras64B<Val14.hs> (maternal effect) PMID:8458578; Ras64B<Val14.hs> (maternal effect) PMID:2838380
- Ras85D: Ras85D<Q13.hs> (maternal effect) PMID:8458578; Ras85D<bE382> (recessive) PMID:9356481
- raw: raw<k01021> (recessive) PMID:7789767; raw<k03703> (recessive) PMID:9927461; raw<k03514> (recessive) PMID:10518507; 5 more
- Rdl: Rdl<11> (recessive) PMID:9740020; Rdl<11> (recessive) PMID:7563084; Rdl<1> (recessive) PMID:9740020
- rdx: rdx<6> PMID:16651542
- Reph (Regulator of eph expression): Reph<k16918> PMID:22615969; Reph<k08617A> PMID:22615969; Reph<1> PMID:22615969
- repo: repo<03702> (recessive) PMID:7607085; repo<151> (recessive) PMID:7607085; repo<00692> (recessive) PMID:7607085; 4 more
- reti: reti<1> (recessive, maternal effect, recessive) PMID:2492966
- retn: retn<1> (recessive, rescuable maternal effect) PMID:10477301; retn<2> (recessive, rescuable maternal effect) PMID:10477301; retn<05096> (recessive) PMID:10477301; 1 more
- rg: rg<γ3> PMID:12072466; rg<unspecified> PMID:12072466; rg<γ6> PMID:12072466
- rhea: rhea<14-69> PMID:16720877; rhea<13-8> PMID:16720877; rhea<6-66> PMID:16720877; 3 more
- rho: rho<5> (recessive) PMID:2110920; rho<5> (recessive) PMID:8426233; rho<PΔ5> (recessive) PMID:1363086; 6 more
- Rho1: Rho1<k02107b> (recessive) PMID:10556060; Rho1<Ebr233> (recessive) PMID:14668390; Rho1<k02107b> PMID:12642488; 6 more
- RhoGEF2: RhoGEF2<04291> (recessive, maternal effect, recessive) PMID:9436986; RhoGEF2<04291> (rescuable maternal effect) PMID:8978055
- rib: rib<unspecified> (recessive)
- Rif1: Rif1<KO> (maternal effect) PMID:29746464
- rk: rk<11P> (recessive) PMID:10899142
- Rme-8: Rme-8<A9> (recessive) PMID:15051737; Rme-8<C19> (recessive) PMID:15051737
- robo2: robo2<unspecified> (recessive); robo2<S4-14> (recessive) PMID:11472832
- rols: rols<A490.2M3> (recessive) PMID:11748142; rols<08232> (recessive) PMID:11748142
- Rop: Rop<A19> (recessive) PMID:9427747; Rop<G27> (recessive) PMID:7917291; Rop<A19> (recessive) PMID:7917291; 3 more
- Ror: Ror<4> PMID:30341100
- rost: rost<30A> (recessive) PMID:7671823
- RpL12 (Ribosomal protein L12): RpL12<K3A> (dominant) PMID:35981051
- RpL30: RpL30<k09918> (recessive) PMID:7789767
- RpL38: RpL38<45-72> (recessive) PMID:10353901
- rtv: rtv<6>; rtv<6> (recessive) PMID:2499512; rtv<11> (recessive) PMID:15844167; 1 more
- rubb: rubb<1> (recessive, maternal effect, recessive) PMID:2492966
- rump: rump<1> (maternal effect) PMID:18234721
- run (runt): run<EH144b> (recessive) PMID:8608920; run<hs.PT> (heat sensitive) PMID:7915670; run<28> PMID:3996753; 6 more
- RyR: RyR<Q3878X> PMID:10732682; RyR<E4340K> PMID:10732682; RyR<R4305C> PMID:10732682
- S: S<1>; S<rK134> (recessive) PMID:8224548; S<k09531> (recessive) PMID:7789767; 13 more
- S(CycE[JP])2.10: S(CycE<JP>)2.10<65S13> (recessive) PMID:15454540; S(CycE<JP>)2.10<65S5> (recessive) PMID:15454540; S(CycE<JP>)2.10<E10S34> (recessive) PMID:15454540
- Sac1: Sac1<BG02228> (recessive) PMID:14588244; Sac1<2107> (recessive) PMID:14588244; Sac1<L2F> (recessive) PMID:14588244
- sad: sad<1>; sad<unspecified> PMID:16949568; sad<unspecified> (recessive)
- sah: sah<2L-230-32> (maternal effect, recessive) PMID:15166158
- SAK: SAK<c06612> PMID:18196975; SAK<Ubi.P.GFP> PMID:17475495
- salm: salm<2> (recessive) PMID:16453820; salm<16> (recessive) PMID:10525348; salm<FCK-70> (recessive) PMID:10525348; 5 more
- sals: sals<f07849> (recessive) PMID:18061565
- Sam-S: Sams<M6> (recessive) PMID:8725236; Sams<R23> (recessive) PMID:8725236; Sams<1> (recessive); 1 more
- Sara: Sara<12> (recessive, maternal effect, recessive); Sara<1> (recessive, maternal effect, recessive)
- sauf: sauf<50> (recessive)
- sax: sax<2R-306-37> (non-rescuable maternal effect, recessive); sax<2R-73-35> (non-rescuable maternal effect, recessive); sax<1> (recessive, maternal effect, recessive) PMID:19620392; 5 more
- Sb: Sb<sbd-35> (recessive); Sb<sbd-43> (recessive); Sb<sbd-32> (recessive)
- sbb: sbb<6> (rescuable maternal effect) PMID:16624911
- sbe: sbe<3R-51-28> (non-rescuable maternal effect, recessive); sbe<3R-51-28> (maternal effect, recessive) PMID:15166158
- sc: sc<Hw-49crv5> (recessive) PMID:1782877; sc<10-1> (female) PMID:1782877; sc<sisB-1> (female) PMID:1782877; 1 more
- Sc2: Tecr<unspecified> (recessive) PMID:7789770
- scb: scb<l7> PMID:2249762; scb<lJ1> PMID:2249762; scb<1>; 5 more
- Sce: Sce<1> PMID:7915818
- Scm: Scm<unspecified> (recessive)
- Scr: Scr<Wrv5> (recessive) PMID:1743486; Scr<Wrv3> (recessive) PMID:1743486; Scr<Wrv6> (recessive) PMID:1743486; 2 more
- scra: scra<3> (recessive, maternal effect, recessive) PMID:2492966; scra<k08255> (recessive) PMID:7789767; scra<k08255> (recessive) PMID:18295597; 5 more
- scro: scro<Δ1> PMID:31950355
- scu: scu<4058> PMID:8052239; scu<174> PMID:8052239
- scw: scw<1> PMID:1618145; scw<l1> PMID:1618145; scw<E1> (recessive) PMID:7705627; 3 more
- sd-2: sd-2<29> (recessive) PMID:14504225; sd-2<20> (recessive) PMID:14504225; sd-2<12> (recessive) PMID:14504225
- sd-8: sd-8<25> (recessive) PMID:14504225
- sdt: sdt<XP> PMID:18208331; sdt<P10> PMID:18208331; sdt<7D> (recessive) PMID:8365569; 6 more
- Sec23: Sec23<unspecified> (recessive)
- Sec24CD: Sec24CD<unspecified> (recessive)
- Sec61alpha: Sec61α<1> (recessive) PMID:20112345; Sec61α<Ebr165> (recessive) PMID:14668390
- Sec61beta: Sec61β<14448> (non-rescuable maternal effect, recessive) PMID:10564656; Sec61β<07214> (rescuable maternal effect) PMID:8978055
- sel: sel<2R-278-38> (non-rescuable maternal effect, recessive); sel<282> (non-rescuable maternal effect, recessive)
- seq: seq<Q8> (recessive) PMID:19444309; seq<N22> (recessive) PMID:19444309; seq<U5> (recessive) PMID:19444309; 2 more
- Ser: Ser<Bd-3> (recessive) PMID:2125287; Ser<rev2-3> (recessive) PMID:2125287; Ser<rev6-1> (recessive) PMID:2125287; 5 more
